ZBTB20 (Homo sapiens): relations recorded in MSigDB transcription factor motif sets

ZBTB20 has its expression controlled by AHR; ATF4; ATP12A; CDC5L; CEBPA; CEBPB; CEBPG; CREB1; CRX; E4F1; ESR1; FOXC1; FOXF2; FOXJ2; FOXL1; FOXM1; FOXO4; GATA1; GFI1; HNF1A; HNF4A; HSF1; HSF2; IRF1; LEF1.
ZBTB20 has its expression controlled by LHX3; PAX3; PAX4; PAX6; PITX2; POU2F1; POU6F1; PRRX2; PTF1A; REPIN1; RXRB; STAT5A; TAL1; TCF4; VSX1; ZNF384.